Gene set: HP_POLYCLONAL_ELEVATION_OF_CIRCULATING_IGM_CONCENTRATION
Species: Homo sapiens
Database: MSigDB 2026.2.Hs, Human Phenotype Ontology
Description: Polyclonal elevation of circulating IgM concentration. A heterogeneous increase in IgM immunoglobulins characterized by a diffuse band on serum electrophoresis. [PMID:11508831]
Exact source: HP:0003459

Members (6):
- SEMA4D (semaphorin 4D)
- TCF4 (transcription factor 4)
- KLHDC8B (kelch domain containing 8B)
- MST1 (macrophage stimulating 1)
- MYD88 (MYD88 innate immune signal transduction adaptor)
- GPR35 (G protein-coupled receptor 35)
